# GH4-C1_cell

Organism: Homo sapiens
Source: Enrichr library Jensen TISSUES
Set type: genes or proteins expressed in a tissue or cell type
Resource: http://tissues.jensenlab.org/

Genes (18):
CPE EGF FURIN PCSK1 PCSK5 PCSK6 POU1F1 PRL RCN3 SCG2 SCG5 SST THRA TRH TRHR TRMT1 TRX-CAT1 VIP
